Organism: Homo sapiens
Source: Orphanet rare diseases and associated genes

Associated genes (1):
- AVPR2 (arginine vasopressin receptor 2): disease-causing germline mutation(s) (gain of function), PMID:17229917

Disease: Nephrogenic syndrome of inappropriate antidiuresis
Nephrogenic syndrome of inappropriate antidiuresis (NSIAD) is a rare genetic disorder of water balance, closely resembling the far more frequent syndrome of inappropriate antidiuretic secretion (SIAD), and characterized by euvolemic hypotonic hyponatremia due to impaired free water excretion and undetectable or low plasma arginine vasopressin (AVP) levels.
Identifier: ORPHA:93606
Parent terms: is a Genetic renal tubular disease; is a Rare renal tubular disease
